Organism: Rattus norvegicus
Source: Gene Ontology annotations
Aspect: biological process
Evidence codes: IBA biological aspect of ancestor; IEA electronic annotation; IMP mutant phenotype; ISO sequence orthology; NAS non-traceable author statement; TAS traceable author statement

Genes annotated directly (10):
- Best1 (bestrophin 1): involved in, ISO
- Cftr (CF transmembrane conductance regulator): involved in, IMP PMID:17122162; IMP PMID:31942562
- Clcn7 (Cl-/H+ antiporter 7): involved in, IBA; IEA; ISO
- Clcnka (chloride voltage-gated channel Ka): involved in, TAS PMID:8041726; ISO
- Clcnkb (chloride voltage-gated channel Kb): involved in, NAS PMID:8021279; TAS PMID:8041726; ISO
- Ostm1 (osteoclastogenesis associated transmembrane protein 1): involved in, ISO
- P2ry4 (pyrimidinergic receptor P2Y4): acts upstream of or within, ISO | involved in, IEA
- P2ry6 (pyrimidinergic receptor P2Y6): acts upstream of or within, ISO
- Slc12a2 (solute carrier family 12 member 2): involved in, IEA; ISO
- Slc26a6 (solute carrier family 26 member 6): involved in, IEA; ISO

GO term: transepithelial chloride transport
The directed movement of chloride ions from one side of an epithelium to the other.
Identifier: GO:0030321
Parent terms: is a chloride transport; is a transepithelial transport
